# HES6 (hes family bHLH transcription factor 6)

Organism: Homo sapiens
Source: ChEA3 tissue library, fibroblast
Content: genes co-expressed with the factor in samples of this tissue

Co-expressed genes (300):
SFTPA2 CRACDL IGHE IGFBPL1 CHRNA3 LRRC10B MYCL C14orf180 HEPACAM2 NEUROD4 TTYH2 NEUROG2 TCHH KRTAP3-2 ARHGAP9 NTRK1 SLC17A1 SYT7 FAM222A SHD GADD45G ZBTB18 NEUROG3 NGB TSPAN33
C1QL1 DISP3 PGA5 TRIM10 CNIH2 PBXIP1 TNFRSF18 TAC3 HAPLN4 NNAT WNT10A MYO7A ITGA9 PCBP4 NCS1 INSM1 DLL3 GMIP SLC18A3 GLCE KRTAP4-4 ICAM5 KRTAP4-2 SLC44A3 KRTAP9-2
WFIKKN2 ITGA7 SPMAP2 APBA2 SEMA6B MTRNR2L4 KRTAP9-3 RALGDS GKAP1 TBC1D3F ANKS1A SEMA5B PPP1R17 KALRN NECAB3 MGAT4A RELL1 STYXL2 INSRR KRTAP9-7 TSPAN13 SSTR2 MAPK8IP3 SLC32A1 KRTAP9-8
SERPINI1 ATP2B3 PPP2R1B RASL11B ATP1A3 AGAP3 NINJ1 DBN1 LUZP4 GGTLC3 MAPK15 PVALB PPP1R16B TMEM63C MICAL1 MAPK8IP1 KRTAP3-3 PTPN5 CRYBG3 CSPG4P10 UNC5A GRM2 PPFIA4 MCC ZNF106
RAX HSPA12A LIMD1 ZDHHC22 FAM53B LRFN1 MIB1 ANKRD26P3 DDB1 CHGB RAB26 BIN1 KLHL25 CA7 CDC34 CBFA2T2 WNT9A TRAF4 SYNM ACLY LZTS1 TSPAN9 SPOCK2 MYBPC2 COQ8A
BPNT2 CHRNA1 SEPTIN6 GATM SSTR3 FBXO10 KCNJ6 MTRNR2L6 PLD3 CBFA2T3 SCN7A PKDCC RCOR2 GTF3C1 NRGN KLHL40 LDLRAP1 CHD4 KCNK12 DNM2 TWF2 TFDP2 TRIM9 CUZD1 TAMALIN
ST13 ZNF462 PRDM8 RP11-1415C14.3 MFSD12 LRRC14B MARCKSL1 DEFB124 EYA4 TBC1D16 SOX8 TMEM71 CNTN5 RBM24 JUP APOBEC2 C14orf132 LDB1 AKT1 DLL1 CRACD PIK3R3 IP6K3 BTN2A2 IDH2
TECPR1 SEL1L3 KCNQ1 H2BC21 RP11-346J10.2 BCR PGA3 RPRML ZNF646 MAN2A1 H2AC25 DHH SNCB FGD6 MPP7 DNTT HK1 LRP4 ENC1 MYO5B CAPN5 RAPGEF5 CHRM4 ACER2 RHBDL3
HMGA1P7 SNPH HS6ST1 SLC25A22 NHLH2 ARHGAP42 KCTD12 BCL7A SH3BP1 PLTP INHBE MUSTN1 MAT2A TAS1R1 ABTB3 CHST8 HRC KLHDC8A CKB KRTAP9-1 LRIG1 KRTAP4-3 SSBP3 AMBP MRAP2
REM1 PDLIM4 HECTD1 ZBTB46 ASS1 SMAD5 KSR1 DNAJC12 AGAP1 SCG2 LRRC4 C1orf115 ARVCF PGA4 SPINK4 NONO PDXP PADI2 RNF31 MPPED1 AKAP8L SESN3 ATM TEX2 SDK1
INPP4A HECW2 MEF2D LRRC8B KIF19 MFAP4 TNNT2 TCF20 CCNY CAV3 KDM1A ADGRA1 TMEM120B LMTK1 PLLP ULBP3 MEX3A RASSF3 SLC6A13 EEF2 ARL5B PTPRS STX16-NPEPL1 SNCAIP SEMA6D
PLSCR5 FMNL3 KREMEN2 CCL1 SPAG9 GPC2 KCTD17 INTS6L EPB41L5 RBFOX2 CHRD PCGF3 ALDH18A1 TOP2B RXRG SPTBN2 CDIP1 DRP2 LRRC53 TACC2 KLHL41 DOK6 CH507-154B10.3 PTPRU COPA
